Organism: Homo sapiens
Source: ChEA3 tissue library, osteoblast
Content: genes co-expressed with the factor in samples of this tissue

Co-expressed genes (300):
RABGAP1L, ALG11, ABAT, GFOD1, TPRXL, SENP5, APC, NAPG, TMEM192, GOLGA4, PDE12, ESCO1, MLANA, PPARGC1B, INTU, KTN1, ZNF765, SHROOM4, CTD-2554C21.2, CC2D2B, SLC25A16, ZNF562, ZNF583, STK31, KPNA4,
SGK3, KCNV1, GAN, ARHGEF9, CLASP2, SMAD2, CRACR2A, AVL9, PLEKHA3, RP11-749H20.3, ZNF268, SNX29P2, SLC60A2, ACBD3, C8orf34, IGFL4, ZNF549, CYB5R4, RRN3P3, MYORG, KCNE1, CHRM5, ABCB5, TAC4, SIGLEC15,
TRPM3, ARFGEF2, H2BC18, PPFIA1, HTN1, RP11-12A20.7, LIPG, SULT1C5P, ODF2L, FRMD6, XYLB, EFCAB3, GPATCH2, ZNF20, POTEC, USP6NL, IRGQ, ADH4, IFNK, ZNF555, FCRL5, ZNF69, INSL6, PURA, EIF5A2,
FAM47E, SLC51A, QTMAN, FGF13, PGBD4, ZNF200, TMEM236, UTS2B, BLOC1S6, TLK2, ERVW-1, ZNF284, TCEANC, LCLAT1, C4BPB, ANXA13, ACSM2A, LPAL2, RNF115, ZNF527, USP8, NAV3, NOCT, ADGRE2, SLC25A51,
NDUFB9P1, SPRING1, AFG1L, RP11-455G16.1, AC008072.1, PTPRC, FBXO15, AL365202.1, TTC7B, EFCAB12, FAM181B, DIPK2B, ADGRF1, ANKRD20A19P, CLN5, ZNF670-ZNF695, ANKRD36BP2, ENTPD7, CCL16, GTF2IP7, LRRC55, DYRK2, TMC2, ACSBG1, ANKUB1,
OSBPL8, NPAP1, ZNF791, PDE6A, CCDC169, ZNF28, CCSER1, EYS, ZNF611, C5AR2, DCDC1, ASB4, CXCR3, PATE4, YBX1P7, HLA-L, BTBD9, RP11-124L9.2, AKR1B15, CTCFL, DNAJC19P6, RP11-452D2.2, UEVLD, ADAM28, ZBP1,
UNC80, ZNF568, PALM2AKAP2, RP11-1023L17.2, RDH16, CYLD, IGSF6, ARHGAP15, ZNF429, SLC30A2, ZFP82, CTD-2179L22.1, RP11-203I2.2, USP15, DNM1P51, B4GALNT2, RORC, CCDC30, FBXL13, ADAM32, HMGN1P12, TTYH1, NCMAP, ANKRD44, KCNJ15,
SLC25A30, RP11-526A4.1, CSMD3, STRN3, AKAP9, RTCA, ZNF616, FYB2, GADL1, SEZ6, CFAP69, CD6, SLC6A2, GALR1, AL353662.1, SERPINA10, ITK, CPEB4, RP11-484L7.1, ALOX12P2, TATDN2P2, CIAO2AP1, CYP46A1, C10orf53, MRLN,
MYO5A, COX5BP3, SCG3, RP11-719K4.7, ZNF471, SLC25A46, AL023806.1, RP1-76C18.1, EFCAB6, ARMH4, ACADSB, HTRA4, RP5-1063M23.3, RP11-346C16.6, CHP2, AL596220.1, ZNF385C, SRD5A1, ZNF439, ZNF124, AC109344.1, UNC13C, ZNF699, SLC4A7, PKNOX1,
CECR7, FAM76A, ZNF814, PPP3CC, ABO, PIK3C2A, RP11-646I6.3, ZNF431, GRAMD4P7, RP11-470B22.1, DMRTA1, FAM9C, ERCC4, SLC35D4, FAM9B, ASPA, PPIP5K2, RP11-9J18.1, SLC44A5, MTRFR, MPV17L, SKIC3, DNAJC24, PTPN3, RP11-467I20.4,
WFDC11, RP11-386I23.1, CPB1, CCSER2, GNAI3, HMGB1P23, CPN2, IQCF3, ENPP7P12, CCDC200, ZNF844, HYDIN, STK33, RP11-541M12.3, ATP6V1A, BX004987.1, RNF125, HSPA4, PRDM7, HUS1, GNPTAB, CHFR, DELEC1, TRAPPC3L, CCT6B,
MYL10, CAPS2, FAM227B, ZNF483, RP11-353N4.5, ATP13A3, ZNF26, NOTCH2NLA, CHMP2B, MYLK3, SLC1A6, PEX13, NBPF20, ZNF850, GJA1, GRHL2, NUBPL, ZNF283, RPS2P45, ATP6V1C1, ZNF652, APOL4, SLC9A7, VCPIP1, KIAA2012

Transcription factor: ZNF440 (zinc finger protein 440)
